Structure: metencephalon rest of alar plate mantle layer
Species: Mus musculus
Database: Alliance of Genome Resources curated wild-type expression
Identifier: EMAPA:18564
Parent terms: part of metencephalon rest of alar plate
Aspect: anatomical structure

Genes expressed here (33):
- Jmjd1c (jumonji domain containing 1C): (TS23, RNA in situ) PMID:21267068
- Onecut1 (one cut domain, family member 1): (TS23, RNA in situ) PMID:21267068
- Mmp17 (matrix metallopeptidase 17): (TS23, RNA in situ) PMID:21267068
- Nell2 (NEL-like 2): (TS23, RNA in situ) PMID:21267068
- Cntn2 (contactin 2): (TS23, RNA in situ) PMID:21267068
- Bicd1 (BICD cargo adaptor 1): (TS23, RNA in situ) PMID:21267068
- Tox3 (TOX high mobility group box family member 3): (TS23, RNA in situ) PMID:21267068
- Bmerb1 (bMERB domain containing 1): (TS23, RNA in situ) PMID:21267068
- Spred3 (sprouty-related EVH1 domain containing 3): (TS23, RNA in situ) PMID:21267068
- Alcam (activated leukocyte cell adhesion molecule): (TS23, RNA in situ) PMID:21267068
- Irx4 (Iroquois homeobox 4): (TS23, RNA in situ) PMID:21267068
- Lrrtm1 (leucine rich repeat transmembrane neuronal 1): (TS23, RNA in situ) PMID:21267068
- Dlgap4 (DLG associated protein 4): (TS23, RNA in situ) PMID:21267068
- Atp8a2 (ATPase, aminophospholipid transporter-like, class I, type 8A, member 2): (TS23, RNA in situ) PMID:21267068
- Pdzrn4 (PDZ domain containing RING finger 4): (TS23, RNA in situ) PMID:21267068
- Kcnk1 (potassium channel, subfamily K, member 1): (TS23, RNA in situ) PMID:21267068
- Nkx2-2 (NK2 homeobox 2): (TS23, RNA in situ) PMID:21267068
- Gba2 (glucosidase beta 2): (TS23, RNA in situ) PMID:21267068
- Axin2 (axin 2): (TS23, RNA in situ) PMID:21267068
- Carmil3 (capping protein regulator and myosin 1 linker 3): (TS23, RNA in situ) PMID:21267068
- Dock7 (dedicator of cytokinesis 7): (TS23, RNA in situ) PMID:21267068
- Gjd2 (gap junction protein, delta 2): (TS23, RNA in situ) PMID:21267068
- Syt1 (synaptotagmin I): (TS23, RNA in situ) PMID:21267068
- Wnt5b (WNT family member 5B): (TS23, RNA in situ) PMID:21267068
- Ina (internexin neuronal intermediate filament protein, alpha): (TS23, RNA in situ) PMID:21267068
- Pax5 (paired box 5): (TS23, RNA in situ) PMID:21267068
- Tpbg (trophoblast glycoprotein): (TS23, RNA in situ) PMID:21267068
- Dner (delta/notch-like EGF repeat containing): (TS23, RNA in situ) PMID:21267068
- Klhl29 (kelch-like 29): (TS23, RNA in situ) PMID:21267068
- Evx1 (even-skipped homeobox 1): (TS23, RNA in situ) PMID:21267068
- Ints10 (integrator complex subunit 10): (TS23, RNA in situ) PMID:21267068
- Sv2b (synaptic vesicle glycoprotein 2b): (TS23, RNA in situ) PMID:21267068
- Sall1 (spalt like transcription factor 1): (TS23, RNA in situ) PMID:21267068
